Set: platelet aggregation
Species: Homo sapiens
Database: Harmonizome dataset GAD Gene-Disease Associations
Description: The adhesion of one platelet to one or more other platelets via adhesion molecules. (Gene Ontology, GO_0070527)
Set type: disease
Association: gene-disease associations curated from genetic association studies
Measurement: genetic association by data aggregation from genome-wide association and other genetic association studies

Genes (30):
- CNTN4 (contactin 4)
- PDGFC (platelet derived growth factor C)
- FCGR2A (Fc gamma receptor IIa)
- CEP68 (centrosomal protein 68)
- GP6 (glycoprotein VI platelet)
- MAGI2 (membrane associated guanylate kinase, WW and PDZ domain containing 2)
- AHCYL1 (adenosylhomocysteinase like 1)
- PALMD (palmdelphin)
- KLHL7 (kelch like family member 7)
- SDK1 (sidekick cell adhesion molecule 1)
- IFT57 (intraflagellar transport 57)
- KCNQ1 (potassium voltage-gated channel subfamily Q member 1)
- DPYD (dihydropyrimidine dehydrogenase)
- MEGF10 (multiple EGF like domains 10)
- NOS1AP (nitric oxide synthase 1 adaptor protein)
- NEURL1 (neuralized E3 ubiquitin protein ligase 1)
- PAQR5 (progestin and adipoQ receptor family member 5)
- IL1R2 (interleukin 1 receptor type 2)
- CNTN5 (contactin 5)
- MAP2 (microtubule associated protein 2)
- TBC1D15 (TBC1 domain family member 15)
- SGCZ (sarcoglycan zeta)
- IRAG1 (inositol 1,4,5-triphosphate receptor associated 1)
- ITGB3 (integrin subunit beta 3)
- PEAR1 (platelet endothelial aggregation receptor 1)
- HECTD4 (HECT domain E3 ubiquitin protein ligase 4)
- ITGA2 (integrin subunit alpha 2)
- PRKCH (protein kinase C eta)
- UBLCP1 (ubiquitin like domain containing CTD phosphatase 1)
- RFX7 (regulatory factor X7)
